Set: protein autophosphorylation
Species: Homo sapiens
Database: Harmonizome dataset GO Biological Process Annotations 2025
Description: The phosphorylation by a protein of one or more of its own amino acid residues (cis-autophosphorylation), or residues on an identical protein (trans-autophosphorylation). (Gene Ontology, GO_0046777)
Link: http://amigo.geneontology.org/amigo/term/GO:0046777
Set type: biological process
Association: gene-biological process associations from curated gene annotations
Measurement: association by literature curation

Genes (141):
ABL1 ACOD1 ACVR1B AKT1 ALK ALPK3 ATM AURKA BMX CAMK2A CAMK2B CAMK2D CAMKK2 CDK12 CHEK2 CSF1R DAPK1 DAPK2 DAPK3 DDR1 DDR2 DYRK1A EEF2K EGFR EIF2AK1
EIF2AK2 EIF2AK3 EIF2AK4 EPHA1 EPHA4 EPHB1 EPHB3 EPHB4 ERBB4 ERN1 FER FES FGFR1 FGFR2 FGFR4 FGR FLT1 FLT3 FLT4 FPGT-TNNI3K GRK1 GRK5 GRK7 GSK3B HCK
HTATIP2 IGF1R INSR INSRR IRAK1 JAK2 KDR KIT LCK LMTK2 LOC102724428 LONP1 LRRK2 LTK LYN MAP2K2 MAP3K10 MAP3K11 MAP3K12 MAP3K13 MAP3K20 MAP3K21 MAP3K3 MAP3K9 MAP4K1
MAPK15 MAPK3 MAPKAPK5 MARK2 MARK3 MELK MEX3B MINK1 MOCOS MUSK MYLK2 MYO3A NEK2 NEK6 NTRK1 NTRK2 OXSR1 PDGFRA PDGFRB PDPK1 PEAK1 PIKFYVE PINK1 PKN1 PKN2
PRKD1 PRKD2 PRKX PTK2 PTK2B PTK6 RIOK2 RIPK1 SERPINA2 SIK2 SLK SMG1 SRC SRMS STK10 STK11 STK16 STK17B STK24 STK25 STK26 STK33 STK39 STK4 TAF1
TAOK3 TELO2 TNIK TNK1 TRPM7 TSSK2 TXK TYRO3 UHMK1 ULK1 ULK2 ULK3 VRK1 VRK2 WNK2 WNK3
